Organism: Homo sapiens
Source: Harmonizome dataset HMDB Metabolites of Enzymes
Set type: metabolite
Association: protein-metabolite associations by manual literature curation
Measurement: association by literature curation

Genes (34):
APOA1, APOA4, APOA5, APOB, APOC3, APOE, CD36, CEL, CES1, CETP, CPT1A, CPT1B, CPT2, DGAT1, DGAT2, LIPA, LIPC, LIPE, LIPF, LIPG, LPL, MGLL, MOGAT1, MOGAT2, MOGAT3,
MTTP, P4HB, PLB1, PNLIP, PNLIPRP1, PNLIPRP2, PNPLA3, PNPLA4, SLC27A1

Gene set: TG(16:0/20:5(5Z,8Z,11Z,14Z,17Z)/18:1(11Z))
Link: http://www.hmdb.ca/metabolites/HMDB44564
